Organism: Homo sapiens
Source: miEAA, miRTarBase mature

microRNAs (9):
hsa-miR-6734-3p, hsa-miR-4786-3p, hsa-miR-127-5p, hsa-miR-4635, hsa-miR-6771-3p, hsa-miR-4317, hsa-miR-7843-3p, hsa-miR-4704-3p, hsa-miR-192-3p

microRNA set: ZNF510
